Transcription factor: Dlx5 (distal-less homeobox 5)
Organism: Mus musculus
Source: UniBind robust binding sites (part 3 of 3)
Method: ChIP-seq peaks with a well-placed motif match, within 1000 bases of a transcription start site; from most of the collection's experiments

Genes with a site, most supported first, continued:
Park7, Vamp3, Camta1, Klhl21, Gm9768, Zbtb48, Plekhg5, Acot7, Hes3, Rpl22, Gm13645, ENSMUSG00000090057, Kcnab2, Nphp4, Tprg1l, Pank4, Faap20, Nadk, Mib2, Ssu72, Vwa1, Mxra8, Ints11, Cptp, Acap3,
Pusl1, Ube2j2, Gm16008, 9430015G10Rik, Isg15, Gm43530, Pex1, Rbm48, Gatad1, Krit1, Akap9, Cyp51, Gm43623, ENSMUSG00000105864, Cdk14, Gtpbp10, Fam237b, Cfap69, Steap2, Steap1, Sri, Abcb1b, Gm5106, Crot, ENSMUSG00000099209,
Gm37153, Dmtf1, Gm38242, Gm42675, Sema3e, Cacna2d1, Hgf, Sema3c, Gm29254, Phtf2, Tmem60, Rsbn1l, A630072M18Rik, Gsap, Fam185a, Ccdc146, Lrrc17, Napepld, Pmpcb, Srpk2, ENSMUSG00000096832, ENSMUSG00000105987, Pus7, Tomm7, ENSMUSG00000095205,
Snhg26, Klhl7, Abcb8, Slc4a2, Cdk5, Agap3, ENSMUSG00000104190, Smarcd3, 1700022A21Rik, Crygn, Rheb, Prkag2, 2900005J15Rik, Gm19088, ENSMUSG00000088842, Galnt11, ENSMUSG00000054116, Kmt2c, Gm43142, Paxip1, Insig1, Gm26608, Rbm33, ENSMUSG00000093302, Il6,
Tyms, Hadha, Hadhb, Mir1960, Selenoi, ENSMUSG00000085099, Slc35f6, Mir5625, Dpysl5, ENSMUSG00000106229, Emilin1, Abhd1, Preb, Cad, Eif2b4, Snx17, Zfp513, Ift172, Fndc4, Zfp512, ENSMUSG00000106950, Gm43660, AI839979, Mir3473e, Rbks,
Babam2, Gm43312, Gm43313, Yes1, ENSMUSG00000107277, Gm24003, ENSMUSG00000081618, Spon2, Ctbp1, Maea, Gm43851, Fam53a, ENSMUSG00000097271, Tmem129, Tacc3, Fgfr3, Nsd2, Gm43459, Poln, Haus3, Mxd4, Rnf4, Fam193a, Gm22847, Add1,
Mir7036b, ENSMUSG00000085166, Nop14, Grk4, Htt, Msantd1, Rgs12, Lrpap1, 4930478P22Rik, Grpel1, 2210406O10Rik, Tada2b, Cfap184, Tbc1d14, Gm24878, Mrfap1, ENSMUSG00000107307, Msx1, Gm43762, Gm42858, Nsg1, Zbtb49, Lyar, Slc2a9, Wdr1,
Rab28, Bod1l, Cpeb2, Gm42551, Fbxl5, Gm43184, Gm42983, D5Ertd615e, Lap3, Med28, Lcorl, Gm43092, Slit2, ENSMUSG00000029089, Mir6417, Gm43176, Dhx15, 9230114K14Rik, Sod3, Pi4k2b, ENSMUSG00000106808, Gm10441, Rbpj, Tbc1d19, Gm42640,
5830416I19Rik, Pgm2, Tbc1d1, Gm43721, Gm43837, Gm3716, Gm42565, ENSMUSG00000093029, Tlr1, Fam114a1, Mir574, Klhl5, Wdr19, Lias, Rpl9, Ugdh, Gm43290, Gm42725, Gm42728, ENSMUSG00000107050, Pds5a, N4bp2, ENSMUSG00000106978, ENSMUSG00000106768, ENSMUSG00000106706,
Gm43279, Limch1, Slc30a9, Yipf7, Gm42569, Nfxl1, Slain2, 1700025M24Rik, ENSMUSG00000106958, Dcun1d4, Sgcb, Gm43799, 1700019F05Rik, Usp46, Scfd2, Gm42575, Gm42803, Gm28865, Tmem165, Gm43658, Exoc1, ENSMUSG00000072852, Srp72, Rest, ENSMUSG00000107232,
ENSMUSG00000106282, Uba6, ENSMUSG00000094833, Ythdc1, Ambn, Rufy3, Mob1b, Dck, Cox18, Ankrd17, Cxcl5, Gm43086, Gm19610, Cdkl2, ENSMUSG00000088949, Uso1, U90926, Art3, Nup54, Gm6450, Septin11, Gm43173, Gm43682, Cnot6l, Gm24623,
Gm43147, Gm43148, Bmp2k, Gm9484, Paqr3, ENSMUSG00000104545, Gm11111, ENSMUSG00000067101, Prkg2, ENSMUSG00000089809, Hnrnpd, Sec31a, Cops4, ENSMUSG00000087786, Coq2, Abraxas1, Gm43514, Gpat3, Arhgap24, 4930429D17Rik, Gm42619, Ptpn13, Gm42620, Slc10a6, Aff1,
Klhl8, Hsd17b13, Hsd17b11, ENSMUSG00000097877, Dmp1, Ibsp, Spp1, Thoc2l, Gm43855, Gbp8, Gbp11, Gm26519, Zfp326, Zfp644, Gm28039, Gm43422, Btbd8, Glmn, Rpap2, Gm43592, Evi5, Tmed5, Dr1, Slc49a3, Idua,
Zfp1007, Zfp932, ENSMUSG00000097863, Gtpbp6, ENSMUSG00000081865, Chfr, Fbrsl1, Gm42596, Pus1, Chek2, Hscb, Ttc28, Gm42778, Gm43676, Gm43119, Tfip11, Crybb3, 2900026A02Rik, Lhfpl7, 1700069L16Rik, Sart3, Iscu, Tmem119, Coro1c, Gm42797,
Ung, Kctd10, Ube3b, Trpv4, Mir7028, Ankrd13a, 4930515G01Rik, 2210016L21Rik, Rpl37rt, Pop5, Rnf10, Coq5, Cox6a1, ENSMUSG00000107288, Sirt4, ENSMUSG00000094377, ENSMUSG00000096243, ENSMUSG00000081282, Gcn1, Rab35, 1110006O24Rik, Bicdl1, Cit, Gm14508, Gm13842,
4933424N20Rik, ENSMUSG00000086047, Pebp1, ENSMUSG00000106991, Plbd2, Tpcn1, Ddx54, Rita1, Gm43068, Rpl6, Gm26205, Gm24671, Gm42917, Naa25, Tmem116, Erp29, Mapkapk5, Aldh2, Gm42879, Gm42866, Gm42748, Tctn1, Vps29, Rad9b, Fam216a,
Gpn3, Arpc3, Atp2a2, Ift81, P2rx7, P2rx4, Camkk2, Gm43684, Anapc5, Rnf34, Kdm2b, A930024E05Rik, Morn3, Tmem120b, Gm38102, AI480526, Psmd9, ENSMUSG00000087336, Bcl7a, Mlxip, Gm15747, Gm43813, Kntc1, Rsrc2, Denr,
Hip1r, Ogfod2, ENSMUSG00000085433, Pitpnm2, Mphosph9, Mtrfr, Cdk2ap1, Gm37415, Sbno1, ENSMUSG00000099144, Kmt5a, Tctn2, Atp6v0a2, Ncor2, Scarb1, Aacs, Stx2, Ran, Adgrd1, Sfswap, ENSMUSG00000104873, Mrps17, Gm23245, Chchd2l2, Nupr2,
Vkorc1l1, Asl, Crcp, Rabgef1, Tmem248, Gm6598, Sbds, Tyw1, Auts2, Gm42992, Rcc1l, B230377A18Rik, Gtf2ird1, Gm42882, Gm42885, Gm42884, Mir7228, Limk1, Mettl27, Abhd11, Bud23, Dnajc30, Tbl2, Bcl7b, Nsun5,
Pom121, Hip1, Rhbdd2, Tmem120a, Ywhag, Rasa4, Polr2j, Prkrip1, Sh2b2, Ift22, 4933404O12Rik, Plod3, Znhit1, Serpine1, Trim56, Srrt, Trip6, Ephb4, Pop7, 9130604C24Rik, Mospd3, ENSMUSG00000105408, Pcolce, ENSMUSG00000081228, ENSMUSG00000029720,
Fbxo24, Lrch4, Irs3, Agfg2, Spacdr, Mepce, Zcwpw1, Zkscan1, Zscan21, Cops6, Ap4m1, Mcm7, Cnpy4, Taf6, Gal3st4, Zfp157, ENSMUSG00000092916, Zfp68, Gm42815, A430033K04Rik, Gm38232, Prkar1b, Dnaaf5, ENSMUSG00000086873, Sun1,
Get4, Cox19, Gpr146, Zfand2a, Mafk, Eif3b, Lfng, Gm43703, Ttyh3, Brat1, Gna12, Foxk1, Radil, Gm43037, Tnrc18, Rnf216, Spdye4b, Rbak, Ints15, Gm42501, Zdhhc4, ENSMUSG00000089889, Gm43397, Grid2ip, Daglb,
Fam220a, Smim10l3, Usp42, Eif2ak1, Lmtk2, Tecpr1, Gm43267, Arpc1b, Atp5mf, Zkscan14, Zkscan5, Cyp3a25, Gm43625, 4930573C15Rik, Rpl21, Gtf3a, Lnx2, Polr1d, Slc46a3, ENSMUSG00000106733, 2210417A02Rik, Katnal1, 8430423G03Rik, Gm42791, 5930430L01Rik,
Gm15411, Hmgb1, Gm42788, Uspl1, Mm2pr, Gm43332, Medag, ENSMUSG00000106674, Gm52977, Gm23641, Gm43690, Gm24630, ENSMUSG00000106692, Gm8675, Stard13, ENSMUSG00000107387, ENSMUSG00000097321, Gm43129, Samd9l, Vps50, Gng11, Bet1, Gm44380, Gm37883, Peg10,
Pon2, 1700019G24Rik, Gm20619, Dlx6, Dlx6os1, ENSMUSG00000098326, Dlx5, Sdhaf3, Gm26774, C1galt1, Mios, Rpa3, Umad1, Gm45062, Glcci1, Coxfa4, Samtor, Foxp2, Gm4876, Gm29591, Capza2, ENSMUSG00000099244, St7, Gm42852, Gm26738,
Lsm8, ENSMUSG00000106874, Ing3, Cped1, Fam3c, Gm43630, Asb15, Gm22267, Pot1a, Gm42549, Mir129-1, Impdh1, Garin1b, Calu, Atp6v1f, Ahcyl2, Nrf1, ENSMUSG00000087846, Zc3hc1, Tmem209, Ssmem1, ENSMUSG00000086854, Cep41, Gm14528, Mest,
Copg2, ENSMUSG00000085321, Mir29b-1, Mir29a, Lncpint, 2210408F21Rik, Gm43800, Gm14532, Mkln1, Mkln1os, Chchd3, Akr1b1, Akr1b8, Akr1b10, Akr1b7, Cald1, ENSMUSG00000060411, Cyren, Cnot4, Nup205, Stmp1, Fam180a, Trim24, Tmem213, D630045J12Rik,
Zc3hav1, Ift56, Ubn2, Fmc1, Gm23010, 1700025N23Rik, Slc37a3, Ssbp1, Casp2, Tas2r126, Tcaf2, Or2a56, Gm44253, Ezh2, Gm25283, Rny3, Pdia4, Zfp212, Zfp862-ps, Lrrc61, Zfp775, AI854703, Gimap5, Gpnmb, Fam221a,
Pals2, Gsdme, Osbpl3, Cycs, 5430402O13Rik, Gm32479, Gm6559, Snx10, Skap2, Gm44077, Hotairm1, ENSMUSG00000098536, ENSMUSG00000099068, Hoxa9, ENSMUSG00000102373, Hibadh, Gm24355, Tax1bp1, Gm43966, Creb5, ENSMUSG00000087670, Scrn1, Fkbp14, Mturn, Gm28402,
ENSMUSG00000108283, Znrf2, Gm24230, Ggct, Gars1, Mindy4, 6430584L05Rik, Lsm5, Kbtbd2, ENSMUSG00000108080, Fkbp9, Nt5c3, Vmn1r4, Vmn1r20, ENSMUSG00000093535, Gm45193, Ppm1k, Herc6, Pyurf, Gm25726, Abcg2, Herc3, Tigd2, Gprin3, Smarcad1,
ENSMUSG00000088832, Gm44289, Gm31520, Mad2l1, Gm25260, E230016M11Rik, Serbp1, Il23r, Rpia, Eif2ak3, Rpl34-ps1, Thnsl2, Krcc1, Mir8112, Rmnd5a, Chmp3, ENSMUSG00000107406, Immt, Gm44771, Gm17825, Polr1a, Ptcd3, St3gal5, Usp39, 0610030E20Rik,
Rnf181, Vamp5, Vamp8, Mat2a, Particl, Sh2d6, Capg, Retsat, Elmod3, Gm38114, Gm26640, Dnah6, ENSMUSG00000107440, Suclg1, Mrpl19, Pole4, Gm44145, Hk2, 2310069B03Rik, Loxl3, Dok1, Pcgf1, ENSMUSG00000079511, Ccdc142, Mogs,
Wbp1, Gm44287, Rtkn, Dctn1, Gm43890, Mob1a, Tet3, B230319C09Rik, Actg2, Stambp, Tex261, Paip2b, Gm7498, ENSMUSG00000107926, Cyp26b1, Spr-ps1, Smyd5, Cct7, Pradc1, Gm43588, Tprkb, Nat8f1, Tia1, C87436, A430078I02Rik,
Pcbp1, 1600020E01Rik, Gm44036, Aak1, Gm44093, Nfu1, Gm44418, ENSMUSG00000084613, Antxr1, Gm44414, Rab43, Isy1, Copg1, H1f10, Gm5577, ENSMUSG00000106591, Rpn1, Eefsec, ENSMUSG00000107561, Ruvbl1, Sec61a1, Gm44430, Abtb1, Gm15612, Mcm2,
Gm1965, Gm44207, Gm43903, Vmn1r40, BC048671, ENSMUSG00000108181, Iqsec1, Hdac11, Fbln2, Tmem43, Chchd4, Gm45218, Ccdc174, Gm44712, Gm44095, Nr2c2, Mrps25, ENSMUSG00000108140, Prickle2, Gm44224, Gm44181, ENSMUSG00000045095, Gm43997, Kbtbd8, ENSMUSG00000085413,
AY512915, Tmf1, Uba3, Arl6ip5, Foxp1, Gm20696, Eif4e3, Gm23234, Gm44107, Gm44108, Gm44116, Shq1, ENSMUSG00000084157, ENSMUSG00000108074, Gm43942, ENSMUSG00000097834, Gm43953, Gm43947, Pdzrn3, Gm44169, Gm44439, Chl1, Trnt1, Setmar, Sumf1,
Arl8b, Edem1, ENSMUSG00000100219, Lmcd1, Thumpd3, Gm43868, Brpf1, Gm43935, Ogg1, Gm15492, Vhl, Gm43912, Gm44053, Hrh1, Atg7, Gm44331, Tamm41, Tsen2, Mkrn2, Cand2, Rpl32, Snora7a, Ift122, Tmcc1, ENSMUSG00000092625,
Washc2, 9530062K07Rik, Zfand4, Gm44103, Marchf8, Gm44957, ENSMUSG00000108038, ENSMUSG00000107434, ENSMUSG00000099869, Hnrnpf, Gm43863, Csgalnact2, Zfp248, Ankrd26, Dcp1b, Adipor2, Wnt5b, Fbxl14, Erc1, Mir706, Kdm5a, Atp6v1e1, Bcl2l13, ENSMUSG00000108125, Gm44260,
Gm43916, Gm44148, ENSMUSG00000078042, M6pr, Phc1, 1700063H04Rik, Aicda, Gm16557, Apobec1, Gm5112, Foxj2, 1700013D24Rik, Pex5, C1rl, C1s1, Grcc10, Rnu7, Atn1, Gm45234, Spsb2, Tpi1, Cdca3, Usp5, Mlf2, Ing4,
Gm44597, Chd4, Iffo1, Gapdh, ENSMUSG00000030337, Tapbpl, Tnfrsf1a, Ndufa9, Rad51ap1, Ferry3, Gm38404, Parp11, ENSMUSG00000088177, ENSMUSG00000107060, Tspan11, Tspan9, ENSMUSG00000056771, Tead4, Tulp3, Gm26770, Rhno1, Gm44371, Foxm1, Itfg2, ENSMUSG00000107946,
Clec2g, Clec2d, 2310001H17Rik, Gabarapl1, ENSMUSG00000097675, Gm44243, Ybx3, Smim10l1, Etv6, Gm17088, ENSMUSG00000108263, 4933406J09Rik, ENSMUSG00000107728, Borcs5, Dusp16, Crebl2, Lockd, Apold1, Ddx47, Gm36582, Gm44401, H4c16, Gm43969, H2aj, ENSMUSG00000105415,
Wbp11, BC049715, Smco3, Mgp, Ptpro, Strap, ENSMUSG00000108147, Gm43958, Slco1a5, Pyroxd1, Gm7457, Etnk1, 4930579D09Rik, Sox5os3, ENSMUSG00000088867, Gm15687, Etfrf1, Dnai7, Gm15499, ENSMUSG00000108161, Itpr2, Fgfr1op2, Ints13, Tm7sf3, Stk38l,
Gm44085, Gm15767, Pthlh, Ccdc91, ENSMUSG00000072660, ENSMUSG00000086019, Ergic2, 4732416N19Rik, ENSMUSG00000108148, Caprin2, Sinhcaf, Gm15781, Dennd5b, Etfbkmt, Amn1, Resf1, ENSMUSG00000084083, Gm29708, Gm20553, Prkcg, Ndufa3, Tfpt, Prpf31, Cnot3, ENSMUSG00000085039,
Leng1, Gm15929, Tsen34, Mboat7, Rps9, Leng9, Rdh13, Eps8l1, Hspbp1, Kmt5c, Gm24537, Tmem238, Rpl28, Ube2s, Isoc2b, Isoc2a, Zfp628, Zfp524, Fiz1, Gm44973, Zfp784, Gm45147, Zfp444, Gm45069, Zfp954,
Gm44697, Zfp772, ENSMUSG00000110243, Gm3912, ENSMUSG00000110139, Zik1, Vmn1r68, Zfp551, Zfp606, Zfp329, Zfp110, Zfp128, Zscan22, Rps5, 1810019N24Rik, Zfp324, Mzf1, Lig1, Zswim9, Bicra, Kptn, Inafm1, Ccdc9, Sae1, Tmem160,
Gm29442, Ap2s1, Dact3, 9330104G04Rik, Calm3, Pnma8c, Ppp5c, ENSMUSG00000096479, Mill2, Ccdc61, Dmpk, Fbxo46, Opa3, Vasp, ENSMUSG00000097266, ENSMUSG00000108854, Ppp1r13l, Ercc2, Exoc3l2, Trappc6a, Bloc1s3, Clasrp, Clptm1, Tomm40, Nectin2,
Cblc, Pvr, ENSMUSG00000090075, Zfp180, Zfp235, Zfp111, Zfp108, Zfp93, Zfp61, ENSMUSG00000088354, Smg9, Pinlyp, Xrcc1, Rabac1, Gsk3a, Cic, Megf8, 4732471J01Rik, Lipe, ENSMUSG00000108503, Bckdha, Exosc5, B9d2, Ccdc97, Hnrnpul1,
Axl, Egln2, Rab4b, Snrpa, Actmap, Coq8b, ENSMUSG00000084974, Numbl, Shkbp1, Sptbn4, Blvrb, Prx, ENSMUSG00000087371, Hipk4, Akt2, ENSMUSG00000108592, Ttc9b, Map3k10, Zfp59, Fbl, ENSMUSG00000109015, Eid2, Eid2b, Timm50, Rps16,
ENSMUSG00000077711, Plekhg2, Paf1, Med29, Pak4, Samd4b, Mrps12, Sars2, Sirt2, Nfkbib, Hnrnpl, Ech1, Actn4, Ggn, Psmd8, Zfp30, Zfp420, Zfp27, Mir7668, Zfp383, Zfp74, ENSMUSG00000063623, Zfp566, Zfp260, ENSMUSG00000108926,
Zfp146, Gm5113, Capns1, ENSMUSG00000109509, Proser3, Lin37, Psenen, U2af1l4, Gm49396, Kmt2b, Cox6b1, Rbm42, Haus5, Gm21982, Tmem147, Tmem147os, Usf2, Gm17077, Lsr, Fam187b, Lgi4, ENSMUSG00000104113, Gm12771, ENSMUSG00000083568, Uba2,
Pdcd2l, Gm12758, ENSMUSG00000086526, ENSMUSG00000108737, Garre1, ENSMUSG00000086184, Gm12766, ENSMUSG00000086631, Kctd15, Pepd, Cebpg, ENSMUSG00000108333, Rhpn2, Cep89, Faap24, Nudt19, ENSMUSG00000097509, Ankrd27, Rgs9bp, E130304I02Rik, 1600014C10Rik, ENSMUSG00000108332, Plekhf1, Pop4, Gm28453,
Zfp939, ENSMUSG00000046372, Gm44573, AI987944, Gm17102, AW146154, Gm20449, 2610021A01Rik, Zfp141, Zfp976, Zfp975, Zfp719, Ctu1, ENSMUSG00000108783, 1700028J19Rik, 2410002F23Rik, Gm28496, Clec11a, Josd2, Gm44646, Vrk3, Zfp473, Ptov1, Med25, Fuz,
Ap2a1, Gm15545, Prmt1, Irf3, Bcl2l12, Scaf1, Rras, Nosip, Prrg2, Rcn3, Rps11, Rpl13a, Mir7055, Dkkl1, Snrnp70, Kcna7, Gys1, Ruvbl2, Nucb1, Plekha4, Ppp1r15a, Dbp, Sphk2, Rpl18, ENSMUSG00000003271,
ENSMUSG00000109602, Cyth2, Gm45444, Grwd1, ENSMUSG00000110020, Kdelr1, Tmem143, Syngr4, Emp3, Sergef, Ldha, Misfa, Tmem86a, Gm45474, LOC102637012, Gm14377, Zdhhc13, Gm2788, Nav2, Gm29296, Gas2, Tubgcp5, Peg12, Gm27252, Klf13,
Gm44719, Fan1, Nsmce3, Tars3, 1810008I18Rik, Chsy1, Gm44752, Gm10974, Lrrk1, ENSMUSG00000109039, Adamts17, Lysmd4, 1700112J16Rik, Gm44668, ENSMUSG00000109329, Ttc23, Synm, Gm45102, ENSMUSG00000086628, Arrdc4, Gm38584, ENSMUSG00000108821, Gm44946, ENSMUSG00000109021, Gm44808,
ENSMUSG00000099853, A730056A06Rik, Rgma, Gm44645, Gm44686, Chaserr, Gm44738, Slco3a1, ENSMUSG00000087896, Mrps11, Mrpl46, Mir7-2, Mfge8, Abhd2, ENSMUSG00000108387, Ticrr, Plin1, Arpin, Zfp710, Gm44951, Idh2, Ngrn, Vps33b, Rccd1, Hddc3,
Man2a2, Fes, Gm44851, Blm, Crtc3, Wdr73, Zfp592, Gm44899, Ndufs6b, 2900076A07Rik, Whamm, Homer2, Gm18806, Ramac, 3110040N11Rik, Gm45845, Gm45016, Btbd1, Gm45867, Hdgfl3, Gm32850, Gm45056, Gm44916, ENSMUSG00000108861, Gm44991,
Gm10610, Stard5, Gm16638, Gm39043, Mesd, Gm49493, Fah, Zfand6, 2610206C17Rik, Gm44704, Prss23, Gm2546, Me3, ENSMUSG00000092071, Hikeshi, Gm44860, 2310010J17Rik, Gm45223, Gm45222, Gm45220, Sytl2, Ccdc89, Dlg2, Ccdc90b, Gm26981,
Gm45200, Tenm4, Gm15416, Gm44633, ENSMUSG00000089259, Alg8, Ints4, Rsf1os1, Myo7a, Capn5, Gm44507, Emsy, Thap12, ENSMUSG00000086477, Gm45187, Uvrag, Gm45185, Gm18943, Neu3, Ppme1, C2cd3, ENSMUSG00000099137, Coa4, Mrpl48, Arhgef17,
Arap1, ENSMUSG00000110301, Clpb, ENSMUSG00000073985, Anapc15, Lrrc51, Il18bp, Xntrpc, Rnf121, Xndc1, Chrna10, Pgap2, Nup98, Stim1, Or51r1, Or52k2, Or52i2, Trim68, Trim34a, Trim12c, ENSMUSG00000052749, Trim30c, Trim30a, Trim30d, Cavin3,
Gm45667, Apbb1, Rrp8, Tpp1, ENSMUSG00000049740, Eif3f, Dennd2b, Ascl3, Tmem41b, Ipo7, Zfp143, ENSMUSG00000073867, Gm45819, Swap70, Gm45515, Sbf2, Gm21123, Rnf141, Irag1, Eif4g2, ENSMUSG00000109808, Dkk3, Mical2, Parva, ENSMUSG00000085049,
Tead1, ENSMUSG00000085945, Bmal1, Gm45615, Rras2, Psma1, Gm15500, Insc, Sox6, ENSMUSG00000030664, 1110004F10Rik, ENSMUSG00000087621, Gm44777, Rps15a, Arl6ip1, Smg1, 4930583K01Rik, Gm44652, Itpripl2, Coq7, Gde1, Ccp110, Vps35l, ENSMUSG00000108979, Thumpd1,
Ldaf1, Uqcrc2, Gm45112, Pdzd9, ENSMUSG00000108935, Mosmo, ENSMUSG00000097343, Gm45047, Slc68a2, Cdr2, Mettl9, ENSMUSG00000053358, ENSMUSG00000108697, Cog7, Gm44987, Ubfd1, Ears2, Dctn5, Palb2, Plk1, ENSMUSG00000086942, Tnrc6a, Arhgap17, Il4ra, Katnip,
Gtf3c1, Xpo6, Sbk1, Spns1, Nfatc2ip, Eif3c, Gm25579, Bola2, Slx1b, Ypel3, ENSMUSG00000055323, Ppp4c, Gm57854, Ino80e, Hirip3, Taok2, Sez6l2, Asphd1, Mvp, Pagr1a, Pagr1b, Maz, Kif22, Cd2bp2, Mylpf,
Tbc1d10b, Zfp771, Dctpp1, Sephs2, Gm44729, Itgal, Zfp747, Zfp764l1, Zfp764, Gm45184, Zfp689, B130055M24Rik, Prr14, Rnf40, Cfap119, Bcl7c, Mir762, Fbxl19, Orai3, Gm21974, Vkorc1, Kat8, Prss36, Fus, Tgfb1i1,
Rusf1, Tial1, Gm32816, Sec23ip, Gm44672, Nsmce4a, Tacc2, ENSMUSG00000086108, Htra1, Cdcp3, Acadsb, Ikzf5, Bub3, Gm44892, Oat, Zranb1, Edrf1, Uros, Bccip, ENSMUSG00000109635, ENSMUSG00000108478, Adam12, Ptpre, ENSMUSG00000109831, Mgmt,
Ppp2r2d, Mapk1ip1, Pwwp2b, Gm16201, Echs1, Mtg1, Bet1l, Ric8a, Gm45785, Ifitm2, Gm45717, ENSMUSG00000110355, Rnh1, Mir210, Phrf1, Irf7, Taldo1, Gatd1, Rplp2, Pnpla2, Cd151, Gm10575, Tspan4, Polr2l, Dusp8,
ENSMUSG00000109958, Ifitm10, Ctsd, Syt8, Tssc4, Kcnq1ot1, Tnfrsf22, Tnfrsf23, Nadsyn1, Dhcr7, Cttn, Gm14376, LTO1, Bc1, Gm16180, Arhgef18, Pnpla6, Evi5l, Map2k7, Gm49320, Zfp958, Gm7461, Gm6410, Shcbp1, Arglu1,
Mir7654, Abhd13, Lig4, ENSMUSG00000109432, Gm32540, Col4a1, Col4a2, ENSMUSG00000110245, ENSMUSG00000096957, Naxd, Ing1, Ankrd10, Mir7238, Gm45592, Spaca7b, Arhgef7, ENSMUSG00000088641, Tubgcp3, 4931415C17Rik, Gm15353, Slc9d1, Dcun1d2, Tfdp1, ENSMUSG00000110278, Rasa3,
Gm7669, Cdc16, Coprs, Erich1, ENSMUSG00000074461, BB014433, Mcph1, Agpat5, Xkr5, Gm15366, Gm21769, 6820431F20Rik, 2610005L07Rik, Gm20797, Atp7b, Alg11, Nek3, Ckap2, Vps36, Mrps31, Gm45453, Smim19, Slc20a2, Ikbkb, Gm45555,
Ank1, Gpat4, ENSMUSG00000103925, Golga7, Gm45412, Tcim, Adam5, Adam32, Adam9, Gm16933, Htra4, 5430421F17Rik, Gm45237, Nsd3, Ash2l, Rnf170, Hook3, Gm45692, Zfp703, Plpbp, ENSMUSG00000091154, Brf2, ENSMUSG00000109953, Tti2, Snord13,
Mak16, Gm3985, Wrn, Ubxn8, Gsr, Gtf2e2, ENSMUSG00000049476, ENSMUSG00000109869, ENSMUSG00000109773, Gm34533, Gm35021, ENSMUSG00000110116, ENSMUSG00000110321, Dlc1, AI429214, Fgf20, Micu3, Mir7666, Vps37a, Cnot7, Slc7a2, Pdgfrl, Mtus1, Pcm1, Frg1,
Tlr3, Gm45542, Sorbs2, ENSMUSG00000084954, Ccdc110, Lrp2bp, Helt, Cenpu, Casp3, Primpol, Irf2, Gm16675, Cdkn2aip, Spcs3, ENSMUSG00000110047, Fbxo8, Cep44, Sap30, Hmgb2, ENSMUSG00000109899, Gm45534, ENSMUSG00000110289, Hpf1, Clcn3, Sh3rf1,
1700001D01Rik, Palld, 4930512H18Rik, Ddx60, Gm45418, Tll1, Cpe, Msmo1, Tmem192, Gm45242, Tma16, Naf1, Nat2, ENSMUSG00000087266, Psd3, Ints10, Atp6v1b2, Slc18a1, Lzts1, ENSMUSG00000110514, Gm10033, Zfp964, Zfp869, Zfp963, Atp13a1,
Zfp866, Gmip, Lpar2, Ndufa13, Tssk6, Yjefn3, Gatad2a, Gm25906, Borcs8, Rfxank, ENSMUSG00000079033, Tmem161a, Slc25a42, Uba52, Kxd1, Fkbp8, Ell, Gm45546, Arrdc2, Rpl18a, Map1s, Aprt-ps, Myo9b, Haus8, Babam1,
Ushbp1, Dda1, Ano8, Mvb12a, Pgls, Colgalt1, Jak3, Zfp882, Zfp961, Gm45694, Tpm4, Rab8a, Gm16091, Fam32a, Ap1m1, Eps15l1, Gm45779, Calr3, 1700030K09Rik, Cherp, Med26, Nwd1, Large1, Hmox1, Mcm5,
Arhgap10, ENSMUSG00000097882, Gm45286, Tmem184c, Gm45714, Ednra, 1700092C02Rik, Slc10a7, Rbmxl1, Lsm6, Smad1, Gm8079, Otud4, Anapc10, Abce1, Gypa, Gm27048, Gm9725, Gm45538, Gm17072, Elmod2, Scoc, Tecr, Dnajb1, Gipc1,
Ddx39a, Mir1668, Dcaf15, Podnl1, Gm26887, Zswim4, D8Ertd738e, Mri1, Yju2b, Ier2, Trmt1, Gadd45gip1, Rad23a, Calr, ENSMUSG00000087685, Rnaseh2a, Get3, Tnpo2, Fbxw9, A230103J11Rik, Wdr83, Wdr83os, Mylk3, Gpt2, Dnaja2,
Itfg1, Phkb, Lonp2, Siah1a, ENSMUSG00000074178, ENSMUSG00000098534, Zfp423, Cnep1r1, Heatr3, ENSMUSG00000055968, Mir7071, Tent4b, Adcy7, Gm45640, Aktip, Gm45427, Gm45290, Gm45332, Crnde, Gapdh-ps16, Mmp2, Gm30606, ENSMUSG00000093005, Amfr, Nudt21,
Ogfod1, Bbs2, Mt2, ENSMUSG00000110524, Herpud1, Gm15890, Psme3ip1, Rspry1, Arl2bp, Cx3cl1, Ciapin1, Coq9, Katnb1, Gm31036, Kifc3, Gins3, Setd6, Cnot1, 4930513N10Rik, Got2, Gm39234, Cklf, Cmtm4, Ciao2b, ENSMUSG00000099465,
Cbfb, ENSMUSG00000064494, Phaf1, Tradd, Fbxl8, E2f4, Tmem208, Fbxl9, Tppp3, Zdhhc1, Atp6v0d1, ENSMUSG00000104168, Agrp, Gm5914, Cenpt, Nutf2, ENSMUSG00000110586, Edc4, Pskh1, Nfatc3, Gm27956, Pla2g15, Slc7a6, Zfp90, Tango6,
Rpl10-ps2, Cog8, Nip7, Cyb5b, Nqo1, Nob1, Wwp2, Txnl4b, Dhx38, Ist1, Phlpp2, Gm17344, Gm22193, Cog4, Sf3b3, Ddx19a, Aars1, Glg1, Rfwd3, Mlkl, Mir1957b, Wdr59, Znrf1, Cfdp1, Tmem170,
Tmem231, Gabarapl2, Kars1, Terf2ip, Mon1b, Gm30052, Nudt7, Maf, Cdyl2, Atmin, Gm20694, Gan, Hsbp1, Osgin1, Mbtps1, Meak7, Usp10, ENSMUSG00000092329, Crispld2, Zdhhc7, A130014A01Rik, Gse1, 1700016A09Rik, Cox4i1, Emc8,
Gm27021, Gm28324, Foxc2, ENSMUSG00000097783, Fbxo31, Gm17786, Map1lc3b, Zcchc14, Gm27030, ENSMUSG00000110631, ENSMUSG00000097812, ENSMUSG00000098109, Mir7237, Zc3h18, ENSMUSG00000110656, Snai3, Piezo1, Cdt1, Ankrd11, 2810013P06Rik, Spg7, Cdk10, Spata2l, Fanca, Tcf25,
Afg3l1, Ccsap, Nup133, Gm45890, Taf5l, Egln1, Sipa1l2, Pcnx2, Coa6, Gm26759, Tomm20, Pard3, Nrp1, Mir1903, ENSMUSG00000110562, ENSMUSG00000075864, Gm45746, Itgb1, Zfp1006, Gm32856, Alkbh8, Cwf19l2, Casp1, Dcun1d5, Dync2h1,
Gm47741, Tmem123, Mir5618, Birc2, Birc3, Yap1, Gm45494, Gm17571, Mtmr2, Cep57, Gm47535, 1700019J19Rik, Sesn3, Amotl1, Mre11a, Ankrd49, Gm24455, Gm24299, Cep295, Gm5119, Slc36a4, Zfp317, Zfp26, Zfp426, Fbxl12,
Ubl5, Pin1, Ppan, Gm50491, Dnmt1, S1pr2, Icam4, Pde4a, Keap1, Kri1, Cdkn2d, Slc44a2, Gm39302, Dnm2, Mir199a-1, Tmed1, Smarca4, Spc24, Ccdc159, Tmem205, Swsap1, Epor, Prkcsh, Odad3, Zfp653,
Gm16845, Gm49318, Ecsit, Elof1, ENSMUSG00000111856, 1810064F22Rik, Zfp809, Zfp599, Gm39307, Dpy19l1, Gm47772, Herpud2, Gm29642, Eepd1, Acad8, Thyn1, Jam3, ENSMUSG00000097701, Aplp2, Gm31408, Kcnj1, Fli1, Gm27240, Dcps, Srpra,
Foxred1, ENSMUSG00000066771, ENSMUSG00000111059, ENSMUSG00000103259, Hyls1, Pate2, Pate1, Stt3a, Gm26787, Ei24, ENSMUSG00000093721, Tmem218, Slc37a2, Gm48081, Robo3, Msantd2, Siae, Spa17, Panx3, Vwa5a, Or8g36, ENSMUSG00000111504, Gm48565, Ubash3b, Mir100hg,
ENSMUSG00000111462, Gm48736, ENSMUSG00000111511, ENSMUSG00000110981, ENSMUSG00000086360, 4930546K05Rik, Sc5d, Tbcel, Pou2f3, Oaf, D630033O11Rik, Nectin1, A030010E16Rik, Gm47345, Gm30373, Usp2, Gm20444, Rnf26, Gm26737, Gm49380, Cbl, Dpagt1, H2ax, ENSMUSG00000105072, Gm48853,
Hmbs, Vps11, Cenatac, Bcl9l, Ddx6, Phldb1, Arcn1, Tmem25, Gm48702, Kmt2a, ENSMUSG00000110773, Atp5mg, Ube4a, ENSMUSG00000110997, Pcsk7, Rnf214, Tagln, Sidt2, Pafah1b2, Zpr1, Rexo2, Nnmt, Zw10, ENSMUSG00000105991, Tmprss5,
Ttc12, Bco2, Il18, Sdhd, Timm8b, Pih1d2, Nkapd1, Cryab, Hspb2, Alg9, Gm25558, Hoatz, Mir34b, Mir34c, Btg4, 2010007H06Rik, Pou2af3, Fdx1, Rdx, Zc3h12c, Ddx10, ENSMUSG00000032048, Poglut3, 4930550C14Rik, Dmxl2,
Idh3a, Mir5710, Ireb2, Hykk, Etfa, Scaper, Gm7435, Rcn2, Tspan3, Cimap1c, Cspg4, Gm47237, Snupn, Sin3a, Neil1, Commd4, Ppcdc, Fam219b, ENSMUSG00000097445, Scamp2, Csk, Cyp1a1, Edc3, Clk3, Arid3b,
Ubl7, ENSMUSG00000097604, Pml, Tbc1d21, 1700072B07Rik, Cd276, ENSMUSG00000103486, Gm47271, Neo1, Adpgk, Bbs4, Arih1, Parp6, Myo9a, Senp8, Thsd4, Gm49334, Gm17853, ENSMUSG00000095956, ENSMUSG00000052143, Gm5122, I730028E13Rik, Tle3, ENSMUSG00000074256, Glce,
Mir5133, ENSMUSG00000111232, Anp32a, Coro2b, Itga11, Fem1b, Cln6, Calml4, Gm24526, ENSMUSG00000094201, 2300009A05Rik, Gm16759, Gm36033, Smad6, Rpl4, Zwilch, Snapc5, Tipin, Dis3l, Rab11a, Dennd4a, Hacd3, ENSMUSG00000095738, ENSMUSG00000095892, Parp16,
Clpx, Pdcd7, Gm17749, Pif1, Zfp609, Pclaf, Csnk1g1, Trip4, Ppib, Ciao2a, Gm23428, Aph1b, ENSMUSG00000074232, Rab8b, Rps27l, ENSMUSG00000089450, Gm22145, Mir190a, Tln2, Ice2, ENSMUSG00000086399, Bnip2, Gm28731, Mir5626, Ccnb2,
Rnf111, Sltm, Mindy2, Lipc, Polr2m, Gm38111, Gm37879, ENSMUSG00000099190, Zfp280d, Gm27253, Gm19353, Tex9, Rfx7, Gm37105, Nedd4, ENSMUSG00000104273, Gm7265, Gm37234, Rab27a, Atosa, Leo1, Hmgcll1, Gm26903, Mlip, Gm27210,
Gm38254, Elovl5, ENSMUSG00000065037, C920006O11Rik, ENSMUSG00000111423, Cgas, Mto1, Gm17324, Eef1a1, Slc17a5, ENSMUSG00000091147, Gm47499, Cdc50a, 4930429F24Rik, Myo6, Irak1bp1, Phip, ENSMUSG00000111774, Hmgn3, Gm29054, Gm2109, Ttk, Bckdhb, Gm36278, Gm29164,
Gm36927, Ibtk, ENSMUSG00000103715, Tpbg, Ube3d, Rwdd2a, Pgm3, Me1, Cep162, Tbx18, Gm28231, Nt5e, Snx14, Syncrip, Zfp949, Gm10634, Mthfsl, Mthfs, Morf4l1, Tbc1d2b, Plscr1, Plscr2, Plscr4, 4933400C23Rik, Slc9a9,
Gm16262, Gm37805, ENSMUSG00000097777, Gk5, Tfdp2, Gm28924, ENSMUSG00000100522, Zbtb38, Nmnat3, Gm37637, Mrps22, Faim, Pik3cb, Mras, Dbr1, Dzip1l, Nck1, Stag1, Pccb, Ppp2r3a, Ryk, Srprb, Cdv3, Gm29600, Ackr4,
Gm46999, Mrpl3, Aste1, Nek11, Atp2c1, Gm24631, Alas1, Gm33564, Poc1a, Dusp7, Acy1, Dcaf1, Manf, ENSMUSG00000090207, Hemk1, Tmem115, Nprl2, Cyb561d2, Zmynd10, Rassf1, ENSMUSG00000102300, Hyal2, Gm9917, Naa80, Ifrd2,
Gm16343, Gm38150, Sema3b, Gnai2, Rbm6, Mon1a, Gm23856, Traip, 4921523L03Rik, Ip6k1, Gmppb, Amigo3, 4930447F24Rik, Dag1, Nicn1, Gpx1, Gm37401, Gm37963, Lamb2, Qars1, Qrich1, Impdh2, Dalrd3, Arih2, Slc25a20,
Gm24259, Ip6k2, Slc26a6, Uqcrc1, Shisa5, Trex1, Ccdc51, Tma7, Cdc25a, Map4, Smarcc1, Ptpn23, Setd2, Ccdc12, Gm42470, Ccrl2, Rp31-ps19, Lrrfip2, Ubp1, Fbxl2, Crtap, Glb1, Tmppe, ENSMUSG00000097821, Gm7780,
Cmtm6, ENSMUSG00000052724, Gpd1l, Stt3b, ENSMUSG00000080848, Gm31410, Gm45897, Ctdspl, Gm2415, Gm16295, Plcd1, Acaa1a, Xylb, Exog, 4930516B21Rik, Scn5a, Gorasp1, Ttc21a, Xirp1, Slc25a38, Rpsa, Mobp, Gm15566, Eif1b, D830035M03Rik,
Gm47064, ENSMUSG00000110730, Gm34425, Ulk4, ENSMUSG00000110863, Trak1, Zbtb47, ENSMUSG00000097820, 1700048O20Rik, Gm49343, Gm47122, Gm26797, Gm47128, Gm35454, Tcaim, Gm35549, Zfp445, 1110059G10Rik, Kif15, Lars2, Limd1, Lztfl1, Gm17020, ENSMUSG00000110834, 2010315B03Rik,
Ppp2r3d, Clcn5, Usp27x, Gm14379, Flicr, Ppp1r3f, Ccdc22, Gm36995, Praf2, Gripap1, Otud5, Slc35a2, Pqbp1, Timm17b, Wdr13, Rbm3, Rbm3os, Ebp, Ftsj1, Rpgr, ENSMUSG00000083439, Atp6ap2, 5730405O15Rik, Ddx3x, Kdm6a,
Chst7, Jade3, Ndufb11, Rbm10, Uba1, Cdk16, Usp11, Mir5617, Syn1, Elk1, Uxt, A230072C01Rik, Zfp182, Zfp300, Wdr44, Steep1, Ube2a, Nkrf, Upf3b, Lamp2, Cul4b, Mcts1, Gria3, Thoc2, Xiap,
Apln, Utp14a, Enox2, ENSMUSG00000086704, Phf6, Hprt1, Rtl8a, Rtl8b, Ints6l, Mmgt1, Eola1, Mtm1, Mtmr1, Cetn2, Nsdhl, Mir2137, F8a, Gm8501, Naa10, Hcfc1, Irak1, Mir718, Mir5132, Mecp2, Rpl10,
Mir7091, Tafazzin, Dnase1l1, Atp6ap1, Gdi1, Fam50a, ENSMUSG00000015290, Slc10a3, Ikbkg, G6pdx, Dkc1, F8, Fundc2, Vbp1, Rab39b, Gm25421, Dxz4, Pls3, Gm14748, Gk, ENSMUSG00000081573, Klhl15, Fam90a1b, Apoo, Amer1,
Zc4h2, Las1l, Eda2r, Yipf6, ENSMUSG00000073051, Pja1, Awat2, Pdzd11, Kif4, ENSMUSG00000085314, Gm14902, Dlg3, Snx12, Foxo4, Med12, Zmym3, Nono, Gm6184, Taf1, Ogt, Cxcr3, Pin4, Cited1, Gm14858, Phka1,
Gm14848, Xist, Jpx, ENSMUSG00000099189, Ftx, ENSMUSG00000099126, Rlim, Abcb7, Uprt, Pbdc1, Atrx, Cox7b, Atp7a, Pgk1, Taf9b, Lpar4, 2810403D21Rik, Brwd3, Hmgn5, Sh3bgrl, Apool, Chm, Cldn34c1, Diaph2, Tspan6,
Trmt2b, Cenpi, Timm8a1, Gla, Hnrnph2, Armcx1, ENSMUSG00000102207, Zmat1, Gprasp1, Armcx5, Tceal8, Morf4l2, BC065397, Pwwp3b, Tbc1d8b, Morc4, Rbm41, Prps1, Tsc22d3, Col4a5, Nxt2, Acsl4, Rtl9, Pak3, Capn6,
ENSMUSG00000105967, Vcf2, Gnl3l, Tsr2, Phf8, Hsd17b10, Ribc1, Smc1a, Kdm5c, Kantr, Tspyl2, Ubqln2, Nbdy, ENSMUSG00000109128, Sat1, Acot9, Prdx4, Phex, Eif1ax, Gm15187, Sh3kbp1, Pdha1, Cdkl5, Gm15201, Txlng,
Pir, Piga, Fancb, Mospd2, Gemin8, Rab9, Gm1720, Tmsb4x, Arhgap6, Mid1, G530011O06Rik, Kdm5d, Eif2s3y, Uty, Ddx3y
